# ZNF583 (zinc finger protein 583)

Organism: Homo sapiens
Source: ChEA3 tissue library, cervix
Content: genes co-expressed with the factor in samples of this tissue

Co-expressed genes (300):
ZNF969P, DLEC1, ANXA4, CD209, ZNF470, SIGLEC10, ZNF626, FAR2, ZNF737, LAP3, ZNF790, PLEKHO1, APOBEC3G, SCIMP, LYPD5, ZNF383, IRAK3, SCN7A, AC111200.2, SLC60A1, SLC25A34, CYP17A1, AFF3, COX16, ZNF345,
CR1, ZNF793, ZNF568, ERCC4, SPN, CCDC74A, CALHM6, TSPAN10, LILRB1, HSD17B11, SLC8A1, QTMAN, VSNL1, TMEM266, TMEM191C, ZDHHC8BP, C2orf92, IPO5P1, ZNF385C, TLR1, MYO1F, ST18, PTAFR, GPR65, ZKSCAN7,
ELMO1, RASGRP3, SMIM26, MED4, MR1, PIGBOS1, LILRA6, RAB21, ZNF141, WDR17, ZNF765, ZNF329, PPM1K, APBB1IP, KCNE3, TPTE2P2, RNASE2, P2RX7, SNX16, ENTPD1, CHN2, ZSCAN5A, BNIP3P37, AC007040.11, TMEM106A,
ANKRD44, ZNF567, GPR63, CTD-3088G3.8, FABP5, ZNF761, ZNF829, TMSB15B, PID1, RP11-52B19.10, SIRPB2, CALCRL, SLC11A1, CAPN5, ARHGAP25, FER1L5, ICA1, IRAK4, BAZ2B, PLA2G7, NMNAT1, LILRA1, SP140, GABARAP, ZNF490,
HRH2, ZNF91, MPEG1, LRRC37A7P, FBXO27, PAIP2, ADCY2, CLEC4A, RP11-229P13.2, RHBDL2, GPRIN3, ZNF429, ZFP3, TLR2, GRM3, LILRB2, PDCD6IPP2, CYTH4, RPH3AL, ARHGEF26, MEF2C, DPH3, ZNF846, LAIR1, TRIM22,
ZEB2, SIGLEC9, GALNT16, ZNF43, SNX20, CCDC141, PGCKA1, SENP7, DMC1, FRRS1L, WNT9B, PREX2, ITIH5, INSYN1, PLBD1, ACSL6, LYZ, SAG, ANKRD62, CATSPERB, ZNF876P, RP11-568K15.1, FRMPD3, ZNF28, MKNK1,
FAM107A, LRRD1, ZNF677, FAM74A4, PABIR3, RSU1P2, MAN1C1, CHMP4A, SLC7A7, FCN1, ZNF716, GTF2IRD2, ZNF826P, AC009961.2, PRKCB, ZNF766, MYB, CA5B, RP11-128B16.5, GLIPR2, NCKAP1L, PRR34, ZNF843, RASSF2, STAT4,
CPPED1, RP11-58E21.1, Z97634.3, SNAP23, CCDC69, HCK, NMI, SNAPC1, LYPLAL1, BEND7, FPR1, USP9Y, ZNF69, ZNF566, VASH2, IQANK1, RP11-113I24.1, ROCK1, CYP2B6, CHST5, NSUN3, STX12, SLC34A2, TMSB4XP4, ATP6V0D2,
FCGR3A, FCGR1A, CD84, NHSL2, INIP, CSTA, GNG2, ZNF713, JAML, PTPRC, LILRA3, PTPN2, FAM153B, F13A1, AC017079.4, TMF1, DDX25, ADAP2, RPLP0P2, TCF23, CD38, KCNJ15, HDAC9, LILRB5, CCR5,
FAM153CP, LCP1, FGD5, ARID4A, SPECC1L-ADORA2A, LILRA5, CACNG2, FCGR2B, POLD4, RP11-20O24.1, GBP2, ZNF277, DDX50P1, CCDC175, LIMS1, C15orf61, LAMTOR5, SVOP, GBP5, COQ10A, CFAP91, UBXN2A, MRPS17P1, ACYP2, CD48,
SYP, ZNF90, PTGIS, ZC3H12D, SYT13, PADI2, FPR3, FPR2, ZNF321P, IFNG, GK, EVI2A, DFFB, N4BP2L1, GCA, SMIM14, RAMAC, PARM1, FGD4, CTB-134H23.3, RP11-260N14.1, GVINP1, C7, C3AR1, PECAM1,
AS3MT, XKR4, PRPF18, GEMIN6, CPQ, G0S2, GIMAP8, TBCCD1, KCNA7, FFAR4, YIPF4, RSPH3, TMEM258, RP5-1099D15.1, ZNF875, TMEM35B, PAK3, RNFT1, KRABD5, RCBTB2, CYRIA, ZNF71, FAM153A, ZNF99, IKZF3
